# EMX2

Organism: Homo sapiens
Source: Harmonizome dataset Pathway Commons Protein-Protein Interactions
Set type: interacting protein
Association: protein-protein associations from low-throughput or high-throughput protein-protein interaction data
Measurement: association by data aggregation

empty spiracles homeobox 2. This gene encodes a homeobox-containing transcription factor that is the homolog to the 'empty spiracles' gene in Drosophila. Research on this gene in humans has focused on its expression in three tissues: dorsal telencephalon, olfactory neuroepithelium, and urogenetial system. It is expressed in the dorsal telencephalon during development in a low rostral-lateral to high caudal-medial gradient and is proposed to pattern the neocortex into defined functional areas. It is also expressed in embryonic and adult olfactory neuroepithelia where it complexes with eukaryotic translation initiation factor 4E (eIF4E) and possibly regulates mRNA transport or translation. In the developing urogenital system, it is expressed in epithelial tissues and is negatively regulated by HOXA10. Alternative splicing results in multiple transcript variants encoding distinct proteins.[provided by RefSeq, Sep 2009] (NCBI Entrez Gene Database, 2018)

Genes (4):
EIF4E, GTF2A1L, MEIS1, TLE2

Link: http://www.ncbi.nlm.nih.gov/gene/2018
